Organism: Mus musculus
Source: miEAA, GO Annotations indirect mature

microRNAs (23):
- mmu-miR-181a-5p
- mmu-miR-126a-3p
- mmu-miR-128-3p
- mmu-miR-450b-5p
- mmu-miR-199a-3p
- mmu-miR-30c-5p
- mmu-miR-466p-5p
- mmu-miR-511-3p
- mmu-miR-466e-5p
- mmu-miR-27b-3p
- mmu-miR-466i-5p
- mmu-miR-466l-5p
- mmu-miR-466a-5p
- mmu-miR-18a-5p
- mmu-miR-27a-3p
- mmu-miR-1187
- mmu-miR-181d-5p
- mmu-miR-9-5p
- mmu-miR-466k
- mmu-miR-452-5p
- mmu-miR-126a-5p
- mmu-miR-1198-5p
- mmu-miR-466d-5p

microRNA set: regulation of hair follicle cell proliferation (GO:0071336)
